mmu-miR-429-3p
Mus musculus, Enrichr library miRTarBase 2017

Set type: experimentally supported targets of a microRNA
Resource: http://mirtarbase.mbc.nctu.edu.tw/

Genes (21):
Pkib, Flt1, Zeb2, Plxnc1, Mphosph9, Bri3bp, Cradd, Rnf166, Senp5, Rdh10, Map2, Bcl2, Ikzf5, H1f3, Rassf10, Mgat3, Sh2d4a, Zeb1, Mtf2, Ogfod1, St3gal2
